Palatine tonsil_CT1_reticular cell
Homo sapiens, Harmonizome dataset HuBMAP ASCT+B Augmented with RNA-seq Coexpression

Set type: cell type
Association: gene-cell type associations from curated genetic association studies
Measurement: association by various assays and literature curation

Genes (8):
KRT8, ARHGEF16, GRB7, KRT18, KRT7, KRT19, PKP3, CLDN4
